Organism: Homo sapiens
Source: Harmonizome dataset GeneRIF Biological Term Annotations
Set type: biological term
Association: gene-biological term associations from literature-supported statements describing functions of genes
Measurement: association by literature curation

Genes (133):
ABCA4, ACE, ACHE, ADIPOQ, ADORA2A, APOE, APP, ARHGEF1, AXIN1, BCL2L11, BEST1, BNIP3, BPI, BRAF, BRMS1, CADM1, CBLIF, CD1A, CD1B, CD200, CD34, CDH1, CDH17, CEP290, CHM,
CLCNKA, CLCNKB, CLEC9A, COMT, CRISP3, CRP, CRYAA, CST3, CXCL8, DNM1, EBAG9, EDN1, EIF2AK3, ERBB2, FCGR2A, FGF2, FGF23, FGF7, FGFR1, FGFR2, FGFR3, G6PC2, GAD2, GCG, GCH1,
GIP, GNA13, GNAQ, GRK2, HGF, HLA-A, HLA-DQA1, HLA-DRB1, HNRNPA2B1, HSPA1A, HSPD1, IFNG, IGF1, IHH, IL16, IL1RAP, IL33R, IL6, IL7, IMPDH1, INS, ITGAM, JAK2, JAK3, JUN,
KCNMA1, KIR3DL1, KIT, KRT18, KRT31, LEP, LEPR, LGALS3, LRRK2, MDK, MECOM, MECP2, MET, MMP9, MYBPC3, MYO7A, NPPA, NPPB, NR3C1, NR5A1, NRAS, OBSCN, PAX6, PF4V1, PHIP,
POLG, PPARG, PPARGC1A, PRKG1, PRPF8, PRSS1, PRSS2, PTH, PTH1R, PTN, RAG1, RANBP2, RNASEH2B, RUNX1, SAA1, SCN1A, SDC1, SERPINE1, SLC15A1, SLC18A2, SLC1A5, SLC30A8, SLC6A4, SLC9A2, SLC9A3,
SMN1, SNCA, SRF, SSTR2, STIM1, TNFRSF1B, TNNT2, TP53

Set: preserved
